# 5-Fluoroorotic acid

Organism: Homo sapiens
Source: DSigDB
Evidence: PubChem bioassay activity

Targets (4):
- BAZ2B (bromodomain adjacent to zinc finger domain 2B): Potency 50.1187 uM
- TDP1 (tyrosyl-DNA phosphodiesterase 1): Potency 11.5821 uM
- JAK2 (Janus kinase 2): IC50 6.871 uM
- EHMT2 (euchromatic histone lysine methyltransferase 2): Potency 28.1838 uM
